Organism: Homo sapiens
Source: GenCC gene-disease validity submissions

Genes (1):
- PEX19 (peroxisomal biogenesis factor 19): moderate (autosomal recessive, Ambry Genetics); strong (autosomal recessive, Labcorp Genetics (formerly Invitae)) PMID:10051604 PMID:20301621; definitive (autosomal recessive, G2P)

Disease: peroxisome biogenesis disorder 12A (Zellweger)
Identifier: MONDO:0013951
